Term: permanent neonatal diabetes mellitus
Species: Homo sapiens
Database: DISEASES (Jensen lab), knowledge channel; confidence from 1 to 5
Description: A neonatal diabetes that has material basis in homozygous mutation in the glucokinase gene (GCK), heterozygous mutation in the KCNJ11 and INS genes, or by heterozygous or homozygous mutation in the ABCC8 gene.
Identifier: DOID:0060639
Synonyms: PDMI; permanent diabetes mellitus, of infancy; permanent neonatal diabetes mellitus (PNDM); PNDM
Parent terms: is a autosomal dominant disease; is a autosomal recessive disease; is a neonatal diabetes mellitus

Genes annotated directly: confidence 5, MedlinePlus (5):
- ABCC8 (ATP binding cassette subfamily C member 8)
- GCK (glucokinase)
- INS (insulin)
- KCNJ11 (potassium inwardly rectifying channel subfamily J member 11)
- PDX1 (pancreatic and duodenal homeobox 1)
